# GID complex

Organism: Arabidopsis thaliana
Source: Gene Ontology annotations
Aspect: cellular component
Evidence codes: IBA biological aspect of ancestor

A protein complex with ubiquitin ligase activity that, in Saccharomyces cerevisiae, is involved in proteasomal degradation of fructose-1,6-bisphosphatase (FBPase) and phosphoenolpyruvate carboxykinase during the transition from gluconeogenic to glycolytic growth conditions. It appears to play a broader role in cellular homeostasis and development in other species.

Genes annotated directly: part of, IBA (5):
- RanBPM (SPla/RYanodine receptor (SPRY) domain-containing protein)
- AT2G22690 (zinc ion binding protein)
- AT3G55070 (LisH/CRA/RING-U-box domains-containing protein)
- AT5G09630 (LisH/CRA/RING-U-box domains-containing protein)
- AT4G37880 (LisH/CRA/RING-U-box domains-containing protein)

Identifier: GO:0034657
Synonyms: C-terminal to LisH complex; CTLH complex
Parent terms: is a ubiquitin ligase complex
